Thanatophoric dysplasia type 1
Homo sapiens, Orphanet rare diseases and associated genes

A form of thanatophoric dysplasia characterized by prenatal onset of growth deficiency of the limbs of less than 5%, bowed femurs (like a telephone receiver), shortened ribs, and platyspondyly. Fetal MRI can identify temporal lobe abnormalities and a narrow foramen magnum. Postnatally, distinctive facial features include macrocephaly, large anterior fontanel, frontal bossing, midface hypoplasia, proptosis, and low nasal bridge. Neonates usually die shortly after birth due to respiratory insufficiency and/or spinal cord/brain stem compression.

Identifier: ORPHA:1860
Parent terms: is a Thanatophoric dysplasia

Associated genes (1):
- FGFR3 (fibroblast growth factor receptor 3): disease-causing germline mutation(s), PMID:20301540
